Aplasia or Hypoplasia of Breasts and/or Nipples 2
Homo sapiens, Rat Genome Database disease ontology annotations

Identifier: DOID:9001437
Synonyms: aplasia or hypoplasia of the breasts and/or nipples-2; BNAH2; PTPRF-related condition
Parent terms: is a Amastia
Evidence codes: IAGP association of genotype and phenotype

Genes annotated directly (1):
- PTPRF (protein tyrosine phosphatase receptor type F): IAGP from ClinVar; IAGP from OMIM; IAGP from ClinVar PMID:25741868; 1 more
